Organism: Xenopus tropicalis
Source: Alliance of Genome Resources disease annotations
Evidence codes: IEA electronic annotation

Associated genes (1):
- sptssa (serine palmitoyltransferase small subunit A): implicated via orthology, IEA based on SPTSSA (Hsa)

Disease: hereditary spastic paraplegia 90B
A hereditary spastic paraplegia characterized by motor impairment and progressive lower limb spasticity that has material basis in homozygous mutation in the SPTSSA gene on chromosome 14q13.1.
Identifier: DOID:0070460
Synonyms: spastic paraplegia 90B, autosomal recessive; SPG90B
Parent terms: is a autosomal dominant disease; is a autosomal recessive disease; is a hereditary spastic paraplegia
